Relations of Homo sapiens KRTAP19-6 in curated interaction databases, through Pathway Commons

KRTAP19-6 interacts with ACTA2 (BioGRID) [PMID 33961781]; ACTBL2 (BioGRID) [PMID 33961781]; AMPD2 (BioGRID) [PMID 33961781]; ATOSB (IntAct/BioGRID) [PMID 32296183]; ATPAF2 (IntAct/BioGRID) [PMID 32296183]; BCAS2 (IntAct/BioGRID) [PMID 32296183]; C11orf16 (BioGRID) [PMID 32296183]; CATSPER1 (IntAct/BioGRID) [PMID 32296183]; CCDC24 (IntAct/BioGRID) [PMID 32296183]; CCNK (IntAct/BioGRID) [PMID 32296183]; CERK (IntAct/BioGRID) [PMID 32296183]; CIMIP1 (IntAct/BioGRID) [PMID 32296183]; CREB5 (IntAct/BioGRID) [PMID 32296183]; CRY2 (IntAct/BioGRID) [PMID 32296183]; CSKMT (IntAct/BioGRID) [PMID 32296183]; CYSRT1 (IntAct/BioGRID) [PMID 32296183]; DMRTB1 (IntAct/BioGRID) [PMID 32296183]; DTX2 (IntAct/BioGRID) [PMID 32296183]; ENKD1 (IntAct/BioGRID) [PMID 32296183]; ERAP1 (BioGRID) [PMID 33961781]; FANCL (IntAct/BioGRID) [PMID 32296183]; FNDC11 (IntAct/BioGRID) [PMID 32296183]; FOXH1 (IntAct/BioGRID) [PMID 32296183]; GMPPB (BioGRID) [PMID 33961781]; GPANK1 (IntAct/BioGRID) [PMID 32296183].
KRTAP19-6 interacts with GUCD1 (IntAct/BioGRID) [PMID 32296183]; HOXA1 (IntAct/BioGRID) [PMID 32296183]; HSF4 (IntAct/BioGRID) [PMID 32296183]; INCA1 (IntAct/BioGRID) [PMID 32296183]; KIFC3 (IntAct/BioGRID) [PMID 32296183]; KPRP (IntAct/BioGRID) [PMID 32296183]; KRTAP12-4 (IntAct/BioGRID) [PMID 32296183]; KRTAP26-1 (IntAct/BioGRID) [PMID 32296183]; KRTAP6-3 (BioGRID) [PMID 32296183]; KRTAP9-3 (IntAct/BioGRID) [PMID 32296183]; LASP1 (IntAct/BioGRID) [PMID 32296183]; LONRF1 (IntAct/BioGRID) [PMID 32296183]; MEIS2 (IntAct/BioGRID) [PMID 32296183]; MGAT5B (BioGRID) [PMID 32296183]; MIPEP (BioGRID) [PMID 33961781]; MKRN3 (IntAct/BioGRID) [PMID 32296183]; MYOZ3 (IntAct/BioGRID) [PMID 32296183]; MYPOP (IntAct/BioGRID) [PMID 32296183]; NLN (BioGRID) [PMID 33961781]; NOC4L (IntAct/BioGRID) [PMID 32296183]; NTAQ1 (IntAct/BioGRID) [PMID 32296183]; OIP5 (IntAct/BioGRID) [PMID 32296183]; PATZ1 (IntAct/BioGRID) [PMID 32296183]; PITRM1 (BioGRID) [PMID 33961781]; PLAC8 (BioGRID) [PMID 32296183].
KRTAP19-6 interacts with PLEKHN1 (IntAct/BioGRID) [PMID 32296183]; PLSCR3 (IntAct/BioGRID) [PMID 32296183]; PLSCR4 (IntAct/BioGRID) [PMID 32296183]; POU4F2 (IntAct/BioGRID) [PMID 32296183]; PREP (BioGRID) [PMID 33961781]; PROP1 (IntAct/BioGRID) [PMID 32296183]; PSMB2 (IntAct/BioGRID) [PMID 32296183]; RBPMS2 (IntAct/BioGRID) [PMID 32296183]; RHOXF2 (IntAct/BioGRID) [PMID 32296183]; RUNX1T1 (IntAct/BioGRID) [PMID 32296183]; SAXO4 (IntAct/BioGRID) [PMID 32296183]; SLC25A18 (IntAct/BioGRID) [PMID 32296183]; SMN1 (IntAct/BioGRID) [PMID 32296183]; SMN2 (IntAct/BioGRID) [PMID 32296183]; SNRPB (IntAct/BioGRID) [PMID 32296183]; SNRPC (IntAct/BioGRID) [PMID 32296183]; SPAG8 (IntAct/BioGRID) [PMID 32296183]; SPMIP6 (IntAct/BioGRID) [PMID 32296183]; TEKT4 (IntAct/BioGRID) [PMID 32296183]; TEKT5 (IntAct/BioGRID) [PMID 32296183]; TENT5B (IntAct/BioGRID) [PMID 32296183]; TFAP2D (IntAct/BioGRID) [PMID 32296183]; TSPYL6 (IntAct/BioGRID) [PMID 32296183]; VENTX (IntAct/BioGRID) [PMID 32296183]; VGLL3 (IntAct/BioGRID) [PMID 32296183].
KRTAP19-6 interacts with VPS37C (IntAct/BioGRID) [PMID 32296183]; ZNF414 (IntAct/BioGRID) [PMID 32296183].